RXRG (retinoid X receptor gamma)
Homo sapiens, ChEA3 tissue library, pancreas

Content: genes co-expressed with the factor in samples of this tissue

Co-expressed genes (300):
SUSD4 LRRTM3 TSPAN7 ENTPD3 TTC8 HADH TPD52 CIROZ GNG4 SCG3 KLHL32 SCGN NAP1L5 QPCT GALNT8 MRAP2 CHN1 TMCC3 TMX4 PDE8B CDIP1 NUCB2 SNAP25 PON3 HERPUD1
RAB18 RALYL GPD1 SNRPN AMACR TCTA EDARADD ERLEC1 RGS7BP NAP1L2 TMEM196 ITFG1 TMEM59 TCERG1L ANXA7 ASB9 FMN2 SCP2 CYYR1 WSCD2 SH3GL2 FGF9 SARAF CD8B2 IGSF11
CTNNA2 ANKH RASGRF1 HEPACAM2 CPQ NDFIP1 TDRD9 LMBRD1 RORB MTUS2 FUCA1 PTGDR2 EIF4E1B GNG2 DLG2 RP11-26J3.4 TMEM200A OXGR1 SLC7A8 KBTBD6 KRT40 C22orf42 LRRC37A7P MAPRE3 ATP6AP2
CD200 FBXO8 WI2-1896O14.1 TSPAN2 ZCCHC18 CASR BTG3 SLC4A10 SPATS1 FGF14 LINGO2 SLC35G2 CENPBD1P NALF1 RP11-555K12.1 SYT13 PLPP5 JKAMP BSCL2 DPY19L2P4 CALM1 MEAF6 AF186192.5 SMAD9 G6PC2
TMED6 SFTPA1 PCSK2 DYNC1I1 SYBU CLTRN C11orf71 VAMP4 PLCXD3 B3GALT2 DEUP1 SLC2A2 IAPP KCNK16 MAFB PFN2 TMED10 CCDC181 UBE2QL1 EID1 CAPN13 BBS4 AKTIP SURF4 NRCAM
TSPAN12 GYG1 LRRN3 KRT222 TCEAL6 UOX HARBI1 SCOC ACVR1C TUNAR SLC36A4 PEBP1 ERO1B SELENOF GRIA4 RCBTB2 RP11-61L23.2 PHYHIPL TERF2IP RABL3 APH1B DNAJB9 HDHD2 TRPM3 LGI3
QDPR OCIAD1 TSPAN13 SMCO3 SLC4A8 HPCA RTL5 CBLN4 GLT8D2 SVOP SLC37A4 SCG5 SLC16A12 AMIGO1 PCDHA1 OSCP1 ELAVL4 SERPINI1 ZIM2 APBB1 NAA20 GLP1R HSD17B13 HNRNPH2 DIRAS2
DMRTC1B PCDHB10 CNRIP1 TMEM179 ANKRD34C IGLL3P RCAN2 RTN1 DNAAF6 RPH3AL HMGCLL1 ATP6V1D PARVB COPZ1 LDLRAP1 FAR2P3 RXYLT1 ALDH9A1 RIMKLA DUSP26 SLC30A8 SERTAD4BP PFKFB2 SPESP1 TVP23B
MAP6 CIMAP1C NUDT9 SNAP91 HAPLN4 ATP6V0D1 OTOGL KIF5C TSHB BEX4 GRM1 PIPOX GAD2 RP11-697E2.12 SGCB PEX5L MOAP1 SEC11C GPX3 GJD2 FNDC9 REEP2 MISO1 KCNC2 FAR2P2
NAT16 ATP6V1H TSPYL5 GPR158 SSTR1 PCDHB14 RCAN3 PCDHA5 PARM1 GAS2 RPL13AP23 MANSC4 PPM1E TMEM17 RNF180 DNASE2B SYT4 TRIM9 UBE2D1 INA MAP9 CREBL2 KCNMA1 PTGES3P2 PCSK1
OTULINL SGSM1 FXYD6 ENPP5 VAT1L ITM2B MORF4L1 TSNAX ELAPOR1 NKIRAS1 AKAIN1 SNX29 TMEM150C CPNE4 SPCS2 ANGEL1 SV2A SLC8A2 AC004754.3 RAB1A CPE TAGLN3 GDAP1 CPLX2 RPL17P1
CDC37L1 GLRA1 MYOZ1 APLP1 CHRNB3 CFAP141 FAM174B TXNDC11 SEMA5A SMPD1 RAI2 AC010980.2 CTXN2 RP11-626K17.5 PCDHGA2 TMEM9B MGAT4A ENPP2 SCG2 SDC2 STX12 LLNLR-285B5.1 OAZ2 CPEB3 AMER2
